Organism: Homo sapiens
Source: ChEA3 tissue library, adipose
Content: genes co-expressed with the factor in samples of this tissue

Co-expressed genes (300):
PTPRC, RASSF5, IL2RG, CYTIP, CD5, PRKCB, BCL11B, LCK, ITGAL, PRKCQ, GPR174, CD2, NLRC3, FYB1, CD48, THEMIS, TRAT1, IL7R, SLAMF6, TRBC1, CLEC2D, SH2D1A, ARHGAP30, TRBC2, CD247,
CX3CR1, ITK, TXK, ITGB7, CD3D, PDE7A, KLRK1, P2RY10, UBASH3A, SIRPG, PRF1, TRAF3IP3, TAGAP, IPCEF1, NUP210, LAX1, CTSW, RASGRP1, TRAC, PLAC8, TBX21, TRBV19, ICOS, LCP2, KLRB1,
ERMN, EOMES, TRBV5-1, TRAV13-1, TRGC1, SLAMF1, SELL, FCRL6, CD28, TRBV29-1, SELPLG, KLRC4, TRAV8-2, BTLA, TRBV20-1, DENND2D, GNLY, CTB-133G6.1, TRAV9-2, DEF6, KIF21B, TRAV19, TRBJ1-6, LTB, LEF1,
CXCR4, TRBJ1-5, DENND1C, KLRF1, DTHD1, CD3E, TRAV13-2, MS4A1, CD53, ZAP70, SNX20, TRGV10, TRAV12-2, SEMA4D, GPA33, TRAV23DV6, BIN2, TRBV2, IL2RB, TRAV29DV5, TRAV26-1, HCLS1, TRAV12-3, TRAV8-6, CD40LG,
FCRL3, TRBJ1-4, STAP1, PIM2, TIGIT, C11orf21, PTPN7, PARP8, TRAV8-3, MGAT4A, TRAV4, GZMK, NME8, TRAV17, TMC8, DOCK8, RP11-327P2.7, GPSM3, GVINP1, TRBV7-2, PATL2, IGHV1OR15-1, RP11-294C11.4, CTLA4, TRBV18,
SAMD3, TRAV20, SEPTIN6, LY75, NKG7, TRBV12-3, CD8A, MAL, RIPOR2, TRAV2, TCF7, PAG1, RESF1, GCSAM, GZMH, PYHIN1, KLRC4-KLRK1, JAML, SLA2, TNFSF8, TRBJ1-3, SKAP1, SPATA13, PIK3R5, EVI2B,
SH2D1B, GBP5, CCR7, GZMB, ARHGAP25, TRBV6-1, CCR2, FCRL1, RCSD1, FAM78A, TRAV12-1, HSH2D, NCR3, WAS, KLRC2, EVI2A, RGS18, ARHGAP9, CLEC1B, TMEM71, TRAV1-2, DOCK2, TRBV9, TRGC2, CXCR2P1,
CAMK4, SPN, CYLD, TRBV30, SIDT1, CD37, SPOCK2, AOAH, GPR15, TRAV21, TRBV6-5, TRDV1, CLEC17A, EDAR, TRBV15, NCR1, CD79A, IGLV3-12, TRAV8-1, WIPF1, TIPE2, CCR12P, TRAV6, LY9, FAM30C,
P2RY8, MYO1F, PSTPIP1, TRBV3-1, TRBV5-4, RP11-277P12.6, TRBJ1-2, MAP4K1, TRAV16, TRAV25, IL10RA, TRAV38-1, GFI1, RP13-93L13.1, CD19, TRAV5, TRBV6-2, CASP1P2, TRBV7-8, CD300LF, TRAV14DV4, JAK3, CLEC7A, KCNA3, SLA,
MYBL1, TRBV11-1, GZMA, INPP5D, GIMAP2, IGHJ3P, TRAV1-1, CERKL, CD8B, TCL1A, GPRIN3, TRAV24, TRBJ1-1, RASSF2, ARRDC5, TRBV10-3, CD300E, TRBV6-6, GAPT, CRTAM, ANKRD55, RP3-477M7.5, CARD11, PIK3CG, SLAMF7,
TRAV22, LYN, KIR3DS1, TRAV36DV7, SIT1, PARVG, INPP4A, TRAV10, CD22, GPR183, RASA2, HMGB3P32, TRAV35, RASAL3, RAC2, CDC42SE2, PIK3CD, TTC24, CEACAM21, FCMR, CD69, RP11-402J7.2, SORL1, CYTH1, ZBP1,
TRBV23-1, BTN3A1, ARRB2, GPR171, CD6, ST6GAL1, TNFRSF17, CORO1A, EMB, APOBR, TRDV2, TRBV14, XCL2, FCGR3A, LST1, HPCAL4, TRAV3, MYO1G, HSPE1P18, ARHGDIB, IL6R, CASP8, NAT8B, SATB1, ACRBP

Transcription factor: IKZF1 (IKAROS family zinc finger 1)
